Gene list: PMC9510835-Table 2.docx-79-ARID3A ARID3A
Species: Homo sapiens
Database: Enrichr library Rummagene transcription factors
Study: PMC9510835
Set type: gene sets mined from supplementary tables of open-access papers
Resource: https://rummagene.com/

Genes (36):
ACSL1, ALOX5AP, APMAP, AQP9, BASP1, BCL6, CEBPB, CHST15, CMTM2, COP1, CPD, CSF3R, CTBS, CYSTM1, DENND5A, DYSF, ELL, ETS2, EXOC6, F5, FHIP2A, FLOT2, FNIP1, FRAT1, GAB2,
GAB4, GCA, IFRD1, IGF2R, IL1R2, IL6R, IQSEC1, KCNJ15, KLHL2, LMNB1, MGAM
